# PMC10377020__F2

Organism: Homo sapiens
Source: Harmonizome dataset PFOCR Pathway Figure Associations 2024
Set type: pathway
Association: protein-pathway associations extracted from figures in published literature
Measurement: association by literature curation

ER Stress, the Unfolded Protein Response and Osteoclastogenesis: A Review (Pathway Figure Optical Character Recognition, )

Genes (14):
- ATP6V0D2 (ATPase H+ transporting V0 subunit d2)
- CTSK (cathepsin K)
- DCSTAMP (dendrocyte expressed seven transmembrane protein)
- KEAP1 (kelch like ECH associated protein 1)
- MAF (MAF bZIP transcription factor)
- MITF (melanocyte inducing transcription factor)
- MMP9 (matrix metallopeptidase 9)
- NFATC1 (nuclear factor of activated T cells 1)
- NFATC2 (nuclear factor of activated T cells 2)
- OSCAR (osteoclast associated Ig-like receptor)
- SIRPB1 (signal regulatory protein beta 1)
- SRC (SRC proto-oncogene, non-receptor tyrosine kinase)
- TAB2 (TGF-beta activated kinase 1 (MAP3K7) binding protein 2)
- TRAF6 (TNF receptor associated factor 6)

Study: PMC10377020
Link: https://pfocr.wikipathways.org/figures/PMC10377020__F2.html
